microRNA set: mir-325
Organism: Rattus norvegicus
Source: miEAA, miRBase Family precursor

microRNAs (1):
- rno-mir-325
